Organism: Homo sapiens
Source: Enrichr library Rare Diseases AutoRIF ARCHS4 Predictions
Set type: genes associated with a disease
Resource: https://amp.pharm.mssm.edu/geneshot/

Genes (200):
PPARD, TJP2, ARAP1, SIRPA, MAN2B1, ATRN, CHMP4B, TNS4, SLC12A4, KHNYN, RAB35, PLXNB2, BLTP2, ITPKC, ANO6, LIMK2, VASP, GJB5, EHBP1L1, OSMR, SRC, SDC1, MAPKAPK2, TLN1, TINAGL1,
TMEM127, HDLBP, LMNA, HR, MYO1E, RPS6KA4, CHPF2, LAD1, TFE3, NIBAN2, TBC1D2, ITGB6, S100A11, SEC61A1, EHD4, ADGRF4, TMBIM1, MAP3K6, ANXA11, MMP14, FAM120A, CYFIP1, SBNO2, NDST1, CDH3,
TBC1D2B, PKP1, UPF1, MVP, MGAT4B, SH3PXD2A, SPSB1, GJB3, ANXA8L1, LYPD3, MYH9, MYO1C, ISY1-RAB43, GRN, KRT5, TNIP1, SEPTIN9, ANXA8, TPD52L2, MYOF, DNM2, ITGA2, PTHLH, CTDSP1, SLC16A3,
JUP, MINK1, FURIN, ELF4, SFN, TRIM29, ARHGEF11, DSP, KRT6B, ABCD1, FERMT1, ZDHHC5, KIF13A, AHNAK2, ACTN4, PLCB3, CLDN1, KRT14, NFE2L1, SERPINB5, FOSL2, CTNND1, PNPLA6, LRP10, MMP10,
PXN, BCL3, S100A14, SERINC2, NUCB1, MYO9B, TNS3, WDR1, SLC9A1, CTSZ, CAPN2, KRT75, IRF6, LAMA3, MGAT1, FLNB, MOGS, KCTD11, ABCC1, ABCA12, FLII, SACK1H, SDC4, GJB4, NOTCH2,
CDC42BPB, CAST, KRT6A, GAA, ALS2CL, CEBPB, GPR87, PLEKHM2, IFFO2, ADAM15, ZC3H12A, TNFRSF1A, DSG3, AHNAK, INF2, DSC3, IGF2R, OGFR, LASP1, MICALL1, PIEZO1, TMEM63B, SNX33, TYMP, TGOLN2,
FGFBP1, NOP9, WDR81, DSC2, TGFBR2, LAMP1, KRT17, TOM1, PPL, SUPT6H, PKP3, P4HB, LAMB3, RRBP1, SPHK1, RXRA, IL13RA1, GAK, CERS3, EPS8L2, KLK5, GRINA, KRT16, PICALM, TICAM1,
CNOT12, COL17A1, SACK1G, GJB2, NECTIN1, CAPN1, FLNA, GNS, CLCA2, CLTB, APH1A, H6PD, SDF4, STAT6, PACSIN2, KLF5, LAMC2, PNLIPRP3, PERP, TRIM25, ACTN1, ITPR3, TACSTD2, SQOR, TP63

Gene set: Epidermolysis bullosa
